Organism: Homo sapiens
Source: miEAA, miRPathDB GO Molecular function mature

microRNAs (19):
hsa-miR-106b-3p, hsa-miR-1181, hsa-miR-1253, hsa-miR-125b-5p, hsa-miR-138-5p, hsa-miR-149-5p, hsa-miR-18a-5p, hsa-miR-193b-3p, hsa-miR-203a-3p, hsa-miR-205-5p, hsa-miR-2277-5p, hsa-miR-23a-3p, hsa-miR-23b-3p, hsa-miR-324-5p, hsa-miR-33a-5p, hsa-miR-34a-3p, hsa-miR-6749-5p, hsa-miR-744-5p, hsa-miR-93-3p

microRNA set: hormone receptor binding
